# TG(16:0/18:3(9Z,12Z,15Z)/20:4(8Z,11Z,14Z,17Z))

Organism: Homo sapiens
Source: Harmonizome dataset HMDB Metabolites of Enzymes
Set type: metabolite
Association: protein-metabolite associations by manual literature curation
Measurement: association by literature curation

Genes (34):
APOB LIPA APOC3 APOE CEL DGAT1 SLC27A1 PNPLA4 CPT1A DGAT2 PNLIPRP1 MTTP PNPLA3 PNLIPRP2 P4HB CES1 LIPF PLB1 MGLL CETP LIPE LIPG APOA5 LIPC APOA1
MOGAT1 MOGAT3 APOA4 CPT2 CD36 CPT1B PNLIP MOGAT2 LPL

Link: http://www.hmdb.ca/metabolites/HMDB44496
